# endopeptidase activity

Organism: Homo sapiens
Source: Harmonizome dataset GO Molecular Function Annotations 2023
Set type: molecular function
Association: gene-molecular function associations from curated gene annotations
Measurement: association by literature curation

Catalysis of the hydrolysis of internal, alpha-peptide bonds in a polypeptide chain. (Gene Ontology, GO_0004175)

Genes (336):
ACE, ACE2, ACR, ADAM10, ADAM11, ADAM12, ADAM15, ADAM17, ADAM19, ADAM2, ADAM20, ADAM21, ADAM22, ADAM23, ADAM28, ADAM29, ADAM30, ADAM32, ADAM33, ADAM7, ADAM8, ADAM9, ADAMDEC1, ADAMTS1, ADAMTS10,
ADAMTS12, ADAMTS13, ADAMTS14, ADAMTS15, ADAMTS16, ADAMTS17, ADAMTS18, ADAMTS19, ADAMTS2, ADAMTS20, ADAMTS3, ADAMTS4, ADAMTS5, ADAMTS6, ADAMTS7, ADAMTS8, ADAMTS9, ADAMTSL2, ADGRG6, AFG3L2, APEH, ASPRV1, ASTL, ATG4B, BACE1,
BACE2, BMP1, C1R, C1RL, C1S, CAPN5, CAPN7, CASP1, CASP10, CASP2, CASP3, CASP4, CASP5, CASP6, CASP7, CASP8, CASP9, CD5L, CEL, CELA1, CELA2A, CELA2B, CELA3A, CELA3B, CFB,
CFD, CLCA1, CLCA2, CLCA3P, CLCA4, CLPP, CMA1, CNTN1, CORIN, CPNE1, CTRB1, CTRB2, CTRC, CTRL, CTSB, CTSC, CTSD, CTSE, CTSF, CTSG, CTSH, CTSK, CTSL, CTSS, CTSV,
CTSW, CTSZ, DDI2, DPP4, ECE1, ECE2, ECEL1, EEF1AKMT4-ECE2, ELANE, ERAP1, ERAP2, ESPL1, F10, F11, F12, F2, F7, F9, FURIN, GZMA, GZMB, GZMH, GZMK, GZMM, HABP2,
HGF, HGFAC, HP, HPN, HPR, HTRA2, HTRA4, IDE, IMMP2L, JMJD7, KDM8, KEL, KLK1, KLK12, KLK13, KLK14, KLK15, KLK2, KLK3, KLK5, KLK6, KLK7, KLK8, KLK9, LGMN,
LPA, MALT1, MASP1, MASP2, MBTPS1, MBTPS2, MEP1A, MEP1B, MIPEP, MME, MMEL1, MMP1, MMP10, MMP11, MMP12, MMP13, MMP14, MMP15, MMP16, MMP17, MMP19, MMP2, MMP20, MMP23A, MMP23B,
MMP24, MMP26, MMP27, MMP28, MMP3, MMP7, MMP8, MMP9, MST1, MST1L, NAPSA, NLN, NRDC, OMA1, OVCH2, PAPPA, PAPPA2, PARL, PCSK1, PCSK2, PCSK4, PCSK5, PCSK6, PCSK7, PCSK9,
PDIA3, PGA3, PGA4, PGA5, PGC, PHEX, PIDD1, PIK3IP1, PIP, PITRM1, PLAT, PLAU, PLG, PMPCB, PREP, PROC, PRSS1, PRSS12, PRSS2, PRSS21, PRSS22, PRSS29P, PRSS3, PRSS33, PRSS36,
PRSS38, PRSS3P2, PRSS42P, PRSS45P, PRSS47P, PRSS48, PRSS50, PRSS53, PRSS54, PRSS56, PRTN3, PSEN1, PSEN2, PSMA6, PSMB10, PSMB11, PSMB5, PSMB6, PSMB7, PSMB8, PSMB9, RCE1, REN, RHBDD1, RHBDD3,
RHBDF1, RHBDL1, RHBDL2, RHBDL3, SEC11A, SEC11C, SENP1, SFRP1, SHH, SPG7, SPRTN, TASP1, THOP1, TINAG, TLL1, TLL2, TMPRSS13, TMPRSS2, TMPRSS4, TMPRSS6, TPP1, TPP2, TPSAB1, TPSD1, TPSG1,
TRABD2A, TRABD2B, TYSND1, UCHL1, USP1, USP10, USP11, USP12P1, USP13, USP14, USP15, USP16, USP17L1, USP17L11, USP17L12, USP17L13, USP17L15, USP17L17, USP17L18, USP17L19, USP17L2, USP17L20, USP17L21, USP17L22, USP17L24,
USP17L3, USP17L4, USP17L5, USP17L6P, USP17L7, USP17L8, USP18, USP2, USP20, USP24, USP25, USP26, USP27X, USP28, USP29, USP30, USP33, USP34, USP35, USP36, USP37, USP38, USP40, USP41P, USP42,
USP46, USP47, USP48, USP49, USP5, USP6, USP7, USP8, USP9X, USP9Y, ZMPSTE24

Link: http://amigo.geneontology.org/amigo/term/GO:0004175
